Organism: Rattus norvegicus
Source: Gene Ontology annotations
Aspect: biological process
Evidence codes: IBA biological aspect of ancestor; IDA direct assay; IEA electronic annotation; ISO sequence orthology; ISS sequence or structural similarity

Genes annotated directly (4):
- Cspg5 (chondroitin sulfate proteoglycan 5): involved in, IDA PMID:16901907; IBA
- Ano1 (anoctamin 1): involved in, IEA; ISO
- Muc3a (mucin 3A, cell surface associated): involved in, IBA
- Mdk (midkine): involved in, ISS; IEA; ISO

GO term: glial cell projection elongation
The process of creating an elongation or projection from a glial cell.
Identifier: GO:0106091
Parent terms: is a cell projection morphogenesis; part of glial cell development
